Relations of Homo sapiens IFNA13 in curated interaction databases, through Pathway Commons

IFNA13 interacts with BMX (IntAct) [PMID 31585087]; CMTR1 (BioGRID) [PMID 33961781]; CR2 (BioGRID) [PMID 1849076]; CRK (IntAct) [PMID 31585087]; CRKL (IntAct) [PMID 31585087]; CSF1R (IntAct) [PMID 31585087]; DUSP3 (IntAct) [PMID 31585087]; EGFR (IntAct) [PMID 31585087]; ERBB2 (IntAct) [PMID 31585087]; FAM50A (BioGRID) [PMID 33961781]; FGD5 (IntAct) [PMID 31585087]; FGFR1 (IntAct) [PMID 31585087]; FLT1 (IntAct) [PMID 31585087]; FLT3 (IntAct) [PMID 31585087]; FOXF1 (IntAct) [PMID 33179750]; FRMD4B (IntAct) [PMID 31585087]; GAB2 (IntAct) [PMID 31585087]; GTF2IRD1 (BioGRID) [PMID 33961781]; HCCS (IntAct/BioGRID) [PMID 28514442, 33961781]; IFNA14 (IntAct/BioGRID) [PMID 28514442, 33961781]; IFNA16 (IntAct/BioGRID) [PMID 8810330, 33961781]; IFNA17 (IntAct/BioGRID) [PMID 28514442, 33961781]; IFNA21 (IntAct/BioGRID) [PMID 28514442, 33961781]; IFNA4 (IntAct/BioGRID) [PMID 28514442, 33961781]; IFNA5 (IntAct/BioGRID) [PMID 26186194, 28514442, 33961781].
IFNA13 interacts with IFNA6 (IntAct/BioGRID) [PMID 28514442, 33961781]; IFNA8 (IntAct/BioGRID) [PMID 26186194, 28514442, 33961781]; IFNAR1 (HPRD) [PMID 7932753]; IFNAR2 (DIP) [PMID 10395669]; IGF1R (IntAct) [PMID 31585087]; IL2 (HPRD) [PMID 3262520]; IRF9 (HPRD) [PMID 8454630]; IRX6 (IntAct) [PMID 33179750]; ISG15 (IntAct/BioGRID) [PMID 28514442, 33961781]; PDGFRB (IntAct) [PMID 7545675, 31585087]; PECAM1 (IntAct) [PMID 12535670]; PTPN11 (IntAct) [PMID 31585087]; PTPRC (IntAct) [PMID 31585087]; RABL2A (BioGRID) [PMID 33961781]; ROS1 (IntAct) [PMID 31585087]; SHANK3 (IntAct) [PMID 31585087]; SLTM (IntAct) [PMID 31585087]; STAM2 (IntAct) [PMID 31585087]; TOX4 (IntAct/BioGRID) [PMID 28514442, 33961781]; TRIO (IntAct) [PMID 31585087]; UBQLN2 (IntAct/BioGRID) [PMID 32296183]; ZAP70 (IntAct) [PMID 31585087]; ZNF586 (IntAct/BioGRID) [PMID 28514442, 33961781]; ZNF711 (IntAct) [PMID 33179750].
IFNA13 is in a complex with IFNAR1 (IntAct) [PMID 12040185, 14681455, 15561601, 23046138, 30936491]; IFNAR2 (IntAct) [PMID 12040185, 14681455, 15561601, 23046138, 30936491]; JAK1 (IntAct) [PMID 12040185, 14681455, 15561601, 23046138, 30936491]; TYK2 (IntAct) [PMID 12040185, 14681455, 15561601, 23046138, 30936491].